# NCOA2 (nuclear receptor coactivator 2)

Organism: Homo sapiens
Source: ChEA3 tissue library, skin
Content: genes co-expressed with the factor in samples of this tissue

Co-expressed genes (300):
AFF1, TIAM1, MAP3K1, PPM1L, NFIB, ATAD2B, TET2, MRTFB, TET3, RORA, ATF7IP, KMT2E, HIPK1, FAM135A, BCL11B, MED13, FGFR2, JMY, GAN, NEBL, ARAP2, HIPK3, HOOK3, PLEKHA1, TPRG1,
DLG2, ZC3H6, PCF11, YTHDC2, BRWD3, RMND5A, SMARCA2, UBN2, AFTPH, CLIP1, GRIP1, EPS15, LY75, HLF, FOXN3, ARL5A, TANC1, MAF, FBXW7, RELCH, MBTD1, LRRC8B, PIK3C2B, TAF1, DSG1,
MARCHF1, CLEC2A, DOCK9, GRHL2, CLCN3, L3MBTL4, P2RY14, BCL11A, ATP7A, ABLIM1, KLF8, MPP7, ETV3, P2RY1, AADACL2, ARID1B, OTUD7A, TULP4, AXIN2, BAZ2B, ZC3H11A, PDZD2, ATG2B, TNFRSF19, RABGAP1L,
UBE4B, NAB1, SH3BP2, CPEB2, MAP3K2, HAL, PCMTD1, GAB1, YPEL2, TMEM65, SLC16A10, PGAP1, EXPH5, VPS36, NCOA3, SELENOP, CD1A, RETREG1, SPRY1, SH3D19, LRIG2, CSF2RB, ZNRF2, PTGER3, SASH1,
CNOT6L, FHIP1A, CD1E, DDI2, TJP1, TRIM33, SLC15A1, DAAM1, ARFGEF1, ROBO1, TTC39B, TMEM106B, ITM2B, REST, SIAH1, PDCD4, SPOPL, FEM1B, NIPAL1, CLPX, BPIFC, HECA, HYCC2, FAM13C, KIF13A,
WDFY3, EXOC6B, LRATD1, EPPK1, CCDC6, ENDOU, SPTLC3, HEATR5B, N4BP2L1, ZNF273, PPM1B, YTHDC1, ID4, CLEC5A, BRAF, XRN1, PNRC1, MAP4K5, OSBPL8, PPP4R3A, KLF3, BICRAL, MFSD6, NHLRC2, GATM,
EGLN1, DSC3, FOXO1, GPBP1L1, CLINT1, CSRNP3, KIF21A, MYLIP, PLEKHM3, ITPRID2, GCH1, RNF149, IL33, SLC28A3, CCSER2, PANK3, EMP2, CTDSPL2, LIFR, ZNF431, CACNB4, PERP, GLCCI1, BCL6, NFATC3,
NMNAT3, NPNT, CELF2, RNF38, TFDP2, BRD10, ALG13, PLA2G4D, SHPRH, MBNL2, MKRN1, ZKSCAN1, BRWD1, TC2N, CDC42SE2, UVSSA, PANK1, KRT77, SLC44A1, NFIA, PPP1R2, EGR3, CLDN8, CREBBP, CILK1,
ITGA9, SLC19A2, PLXDC2, MUC15, SHTN1, DICER1, MAFB, ZNF711, LONRF1, ANKRD46, CNTNAP3B, TMEM168, PUM2, H3-3A, SVIL, BTC, CPEB3, RALGAPA1, MYB, LSM14A, PLEKHF2, PREPL, PIK3C2G, LPP, AUTS2,
PPARGC1B, IPMK, EIF4E3, NCCRP1, LRRC1, RAPGEF4, CA13, SLC22A3, POLR2M, GJA1, BCL2, HOMER2, ZBTB43, MPZL3, RAB6A, TMEM64, ZBTB33, ANKRD12, PCDHB14, ATXN7, ZBTB18, ARHGAP12, NPY1R, SMAD4, ELOVL7,
RAB11FIP1, KDM2B, CMAHP, RAB14, FAM76B, ITM2A, ZDHHC21, USP6, EFCAB14, PLD1, CTNNBIP1, CENPC, SLC9C1, PRDM2, FCER1A, PLEKHG1, PER3, LDLRAD3, AC025335.1, CDON, GGTA1P, RTN1, CDK13, RAB3D, CXADR,
USP6NL, RP11-452N17.1, ZNF91, SOX6, DYRK1A, SESN3, CUL3, OTUD1, PROS1, ZC2HC1A, FOSL2, KDM7A, C11orf71, RP11-504P24.3, CD9, SH3RF2, RC3H1, TNRC6B, RAB10, RP11-569G9.7, GLB1L3, ZNF236, RNPC3, RNASE6, HDAC4
